Organism: Homo sapiens
Source: ChEA3 tissue library, brain
Content: genes co-expressed with the factor in samples of this tissue

Co-expressed genes (300):
CHAT, TUBB, TUBA1A, LLNLF-18A12.1, RP11-420A21.1, FNBP1L, RPS12P31, EIF4G2, RP5-908D6.1, RP11-781M16.1, KRT8P50, EI24P4, KCNMB2, RP11-382D8.3, ZNF44, RP1-102G20.4, H3-3B, DDX5, VANGL2, GAPDHP55, ZNF532, GLTPP1, KDM5B, ST8SIA2, RAVER2,
ANKRD50, NREP, CTNND1, XPR1, PHIP, ZNF630, AC005588.2, CTD-2015H6.2, ZNF462, CBX5, ARID1A, NONO, CRMP1, SYNCRIP, RP11-360D2.2, ROBO1, ZSWIM6, PSMA2P2, EIF4EBP2, FDFT1, EML1, SYNE2, LRRN1, PGA5, IGSF3,
AC073410.1, SQLE, POGZ, MASP1, CHD7, PBX1, RP4-669P10.19, DCX, CEP170, THRAP3, MTND5P20, PRAMEF31P, IGF1R, YTHDF2, ACVR2B, KDM3B, CASK, RRM1, KAT6B, CPA2, HAS2, RPL7P24, ALMS1, ZNF124, MAGED2,
DPYSL3, RP11-318C24.1, COX4I2, MID1, NUP160, LCOR, NUP107, ATAT1, OR8S1, GNG2, TTC39DP, OR5V1, SETBP1, AGO1, CKAP5, KAT6A, RDH16, DPYSL5, GLULP5, RP1-76C18.1, GRIP1, ROBO2, LRP8, TET3, P2RX3,
PCDHA4, THSD7A, FAT4, SLC44A5, RFX3, RP1-127B20.4, LCLAT1, MIS12, LBH, MED13, BNIP3P10, ZMIZ1, VPS25, AGAP13P, KIDINS220, LIPG, EEF1DP2, DNAJA1, GGT3P, RAD21, CNOT7, PBRM1, MTF2, SLCO5A1, AC126544.4,
LARS1, USP3, RGMB, KMT2A, ACLY, DCC, ZSWIM5, RBPJ, EFNB2, NOL4L, GSPT2, DOK5, GAL3ST4, CAND1, MAGED4, SRP68P3, OGA, MSH6, RAD51B, NNAT, AKR1B15, DCHS1, GSE1, BBS4, TET2,
ZNF971P, RP11-618M23.1, ZMYM4, SLC39A6, MPPED2, RPSAP70, CTD-2353N24.1, RP11-460G11.2, GSK3B, AKAP13, HDGFP1, BLACE, MN1, CCNT1, SPG11, SLC35E2B, RP5-874C20.7, GPATCH2L, DLG5, DCAF7, ERV3-1, SLC22A25, EXPH5, PGAP1, KIAA1549,
HUWE1, WSB1, XKR8, ZBTB37, MLLT10, RAD51AP1, LINC02898, CCR9, HACD3, TMCO2, SRSF3, LTBP1, MCM3, LDHAL6CP, KDM5A, TP53BP1, RP11-673C5.1, CDIN1, RP11-16E23.4, PPIAP19, ZNF292, PHF21B, BCL11B, SMC3, PTPRG,
SF3B1, MAP1B, DOCK7, RP11-136C24.1, CRACD, ATP8A2P3, TRIM26, ADGRL2, MAGED4B, GAPDHP66, GLYATL1, RP11-177N22.2, RP11-539G18.1, SRSF10, TRIM33, KDM2B, TENM4, BACH2, UBXN7, RP11-274B21.2, ARRDC3, GREB1L, PBX3, ZC4H2, SALL2,
IDH1, CREB5, CEP162, HMGCS1, NSD3, H2AC9P, ASXL3, SLC14A2, NDUFAF4P4, EEF1G, NEMP1, DMRT3, NUP88, GNMT, CORO1C, CEP97, C2CD4A, SLC38A1, EIF2AK3, MIB1, GSTA4, AC131263.1, DAPK1, RP11-508N22.9, NUP153,
GLI3, RP11-268I9.1, VMA21, ELOA, TUBB3, ZNF662, ILF2, LY9, AC016582.2, IRF2BP2, OR7E128P, RP11-1415C14.3, UBR5, QSER1, REDIC1, SAXO5, AFDN, PTP4A1, GPC2, FOXG1, CEP41, KDM1A, ZNF492, PHKB, MAGED1,
TP53INP1, LECT2, MBOAT2, DPYSL2, SUPT16H, STK33, CTD-2554C21.2, ZC3H10, WEE1, ZBTB10, KLF7, RP11-511I11.2, RP11-397E7.4, SDHCP3, DYRK2, ADNP, RBM4B, CSAG4, SMC1A, BAZ2B, PARP6, TMED6, ZNF704, ZNF410, CASP14

Transcription factor: ZKSCAN2 (zinc finger with KRAB and SCAN domains 2)
